Edema of eyelid
Homo sapiens, Enrichr library DisGeNET

Set type: genes associated with a disease
Resource: https://www.disgenet.org

Genes (17):
SHANK3, SMCHD1, PEX5, DUX4, FOXG1, FRG1, ABCC9, GNPTAB, PEX2, ZNHIT3, GPR101, KIF1A, KCTD1, ANTXR1, AIP, RIN2, SOX18
